# meiotic DNA double-strand break formation

Organism: Homo sapiens
Source: Harmonizome dataset GO Biological Process Annotations 2025
Set type: biological process
Association: gene-biological process associations from curated gene annotations
Measurement: association by literature curation

The cell cycle process in which double-strand breaks are generated at defined hotspots throughout the genome during meiosis I. This results in the initiation of meiotic recombination. (Gene Ontology, GO_0042138)

Genes (8):
- SPO11 (SPO11 initiator of meiotic double strand breaks)
- REC114 (REC114 meiotic recombination protein)
- MRE11 (MRE11 double strand break repair nuclease)
- MEI4 (meiotic double-stranded break formation protein 4)
- HORMAD1 (HORMA domain containing 1)
- ANKRD31 (ankyrin repeat domain 31)
- TOP6BL (TOP6B like initiator of meiotic double strand breaks)
- IHO1 (interactor of HORMAD1 1)

Link: http://amigo.geneontology.org/amigo/term/GO:0042138
